microRNA set: choline O-acetyltransferase activity (GO:0004102)
Species: Homo sapiens
Database: miEAA, GO Annotations indirect mature

microRNAs (2):
- hsa-miR-30b-5p
- hsa-miR-335-5p
